Cancer stem cell, Soft tissue, Soft tissue sarcoma
Homo sapiens, CellMarker 2.0

Papers: ALK ATI interacts with c-Myc and promotes cancer stem cell-like properties in sarcoma. Oncogene 2019 (PMID 31462708)
Tissue: Soft tissue
Condition: Soft tissue sarcoma

Marker genes (6):
- ABCG2 (ATP binding cassette subfamily G member 2 (JR blood group)): experiment (PMID 31462708)
- BMI1 (BMI1 proto-oncogene, polycomb ring finger): experiment (PMID 31462708)
- CD44 (CD44 molecule (IN blood group)): experiment (PMID 31462708)
- MYC (MYC proto-oncogene, bHLH transcription factor): reported as c-Myc; experiment (PMID 31462708)
- POU5F1 (POU class 5 homeobox 1): reported as OCT4; experiment (PMID 31462708)
- PROM1 (prominin 1): reported as CD133; experiment (PMID 31462708)
